# Ureter duplex

Organism: Homo sapiens
Source: Human Phenotype Ontology gene annotations

A complete duplication of the ureter, where the duplicated ureters have separate insertions into the bladder.

Genes with this phenotype in their diseases (1):
- SOX17 (SRY-box transcription factor 17): vesicoureteral reflux 3 (OMIM:613674, 2/4)

Identifier: HP:0012572
Parent terms: is a Ureteral duplication
